Organism: Homo sapiens
Source: Alliance of Genome Resources disease annotations
Evidence codes: IAGP association of genotype and phenotype

Associated genes (1):
- LTBP2 (latent transforming growth factor beta binding protein 2): implicated, IAGP PMID:22539340; IAGP

Disease: Weill-Marchesani syndrome 3
A Weill-Marchesani syndrome that has material basis in homozygous mutation in the LTBP2 gene on chromosome 14q24.
Identifier: DOID:0061275
Synonyms: WMS3
Parent terms: is a Weill-Marchesani syndrome; is a autosomal recessive disease; is a Congenital Limb Deformities
